PD083899
Homo sapiens, Probes & Drugs

Targets (4):
- PTGER1 (prostaglandin E receptor 1): biochemical pActivity 4.17
- PTGER2 (prostaglandin E receptor 2): biochemical pActivity 5.14
- PTGER4 (prostaglandin E receptor 4): biochemical pActivity 5.8
- PTGER3 (prostaglandin E receptor 3): biochemical pActivity 8.0
